Compounds and their targets, Probes & Drugs
Organism: Homo sapiens

PD169546: JAK3 (covalent; biochemical pActivity 7.16)
PD169578: JAK3 (covalent; biochemical pActivity 7.17); JAK1 (biochemical pActivity 6.05); JAK2 (biochemical pActivity 5.72)
PD169583: JAK3 (covalent; biochemical pActivity 7.18); JAK2 (biochemical pActivity 5.81); JAK1 (biochemical pActivity 7.25)
PD169529: JAK3 (covalent; biochemical pActivity 7.1; cellular pActivity 6.68)
PD136946: JAK3 (covalent; biochemical pActivity 7.22)
PD136947: JAK3 (covalent; biochemical pActivity 7.25)
PD169526: JAK3 (covalent; biochemical pActivity 7.26)
PD169548: JAK3 (covalent; biochemical pActivity 7.26)
PD169552: JAK3 (covalent; biochemical pActivity 7.28)
PD169545: JAK3 (covalent; biochemical pActivity 7.32)
PD169531: JAK3 (covalent; biochemical pActivity 7.39)
PD169557: JAK3 (covalent; biochemical pActivity 7.45)
PD169544: JAK3 (covalent; biochemical pActivity 7.46)
PD169576: JAK3 (covalent; biochemical pActivity 7.46); JAK2 (biochemical pActivity 5.67); JAK1 (biochemical pActivity 5.54)
PD169527: JAK3 (covalent; biochemical pActivity 7.48)
PD169536: JAK3 (covalent; biochemical pActivity 7.56)
PD169522: JAK3 (covalent; biochemical pActivity 7.57)
PD137963: JAK3 (covalent; biochemical pActivity 7.64)
PD169533: JAK3 (covalent; biochemical pActivity 7.68)
PD169538: JAK3 (covalent; biochemical pActivity 7.68)
PD234712: JAK3 (covalent; biochemical pActivity 7.7)
PD234711: JAK3 (covalent; biochemical pActivity 7.74)
PD169537: JAK3 (covalent; biochemical pActivity 7.8)
PD169598: JAK3 (covalent; biochemical pActivity 7.82); JAK2 (biochemical pActivity 7.53); JAK1 (biochemical pActivity 6.36)
PD169595: JAK3 (covalent; biochemical pActivity 7.85); JAK1 (biochemical pActivity 5.84); JAK2 (biochemical pActivity 5.7)
PD169553: JAK3 (covalent; biochemical pActivity 7.94)
PD234717: JAK3 (covalent; biochemical pActivity 8.01)
PD169542: JAK3 (covalent; biochemical pActivity 8.04)
PD169570: JAK3 (covalent; biochemical pActivity 8.04; cellular pActivity 5.16); JAK2 (biochemical pActivity 5.97); JAK1 (biochemical pActivity 5.81)
PD169532: JAK3 (covalent; biochemical pActivity 8.36)
PD169528: JAK3 (covalent; biochemical pActivity 8.37)
PD234720: JAK3 (covalent; biochemical pActivity 8.39)
PD234719: JAK3 (covalent; biochemical pActivity 8.48)
PD234724: JAK3 (covalent; biochemical pActivity 8.48)
PD234721: JAK3 (covalent; biochemical pActivity 8.51)
PD234722: JAK3 (covalent; biochemical pActivity 8.52)
PD224405: JAK3 (covalent; biochemical pActivity 8.54)
PD169525: JAK3 (covalent; biochemical pActivity 8.62)
PD234726: JAK3 (covalent; biochemical pActivity 8.7)
PD234723: JAK3 (covalent; biochemical pActivity 8.74)
